ICD10:H35
Homo sapiens, DISEASES (Jensen lab), knowledge channel; confidence from 1 to 5

Genes annotated directly: confidence 4, UniProtKB-KW (73):
SLC7A14 KIF3B HGSNAT USH1G VWA8 ESPN TMEM67 GNAT1 WHRN TUBB4B IFT140 RP1L1 CEP78 GRK1 CFAP418 ALMS1 PNPLA6 ARHGEF18 IDH3A SDCCAG8 PRPS1 NYX ABHD12 AHR PRPF4
AGBL5 ARHGEF18-2 OFD1 CLCC1 ARL6 PCDH15 SAMD11 MFRP CDH23 MYO7A PEX7 IFT172 TMEM216 PCYT1A REEP6 DHDDS POMGNT1 NEK2 CRB2 PRPF6 TLR4 MAK NPHP4 KIAA1549 USH1C
PPP2R3C HKDC1 PDZD7 SCAPER TLCD3B DHX38 CIB2 BBS2 ADGRV1 IFT54 IMPG1 GNB3 CEP250 FLVCR1 HARS1 TRNT1 MT-ATP6 ARSG NPHP1 EXOSC2 PHYH SLC4A4 HK1

Genes annotated directly: confidence 5, MedlinePlus | confidence 4, UniProtKB-KW (96):
- RD3 (RD3 regulator of GUCY2D)
- SNRNP200 (small nuclear ribonucleoprotein U5 subunit 200)
- TTC8 (tetratricopeptide repeat domain 8)
- ELOVL4 (ELOVL fatty acid elongase 4)
- GUCA1A (guanylate cyclase activator 1A)
- CLRN1 (clarin 1)
- RAX2 (retina and anterior neural fold homeobox 2)
- GRM6 (glutamate metabotropic receptor 6)
- EYS (EGF-like photoreceptor maintenance factor)
- ERCC6 (ERCC excision repair 6, chromatin remodeling factor)
- IDH3B (isocitrate dehydrogenase (NAD(+)) 3 non-catalytic subunit beta)
- NRL (neural retina leucine zipper)
- CNGB1 (cyclic nucleotide gated channel subunit beta 1)
- ROM1 (retinal outer segment membrane protein 1)
- RBP3 (retinol binding protein 3)
- SAG (S-antigen visual arrestin)
- RGR (retinal G protein coupled receptor)
- SLC24A1 (solute carrier family 24 member 1)
- CDHR1 (cadherin related family member 1)
- PROM1 (prominin 1)
- MERTK (MER proto-oncogene, tyrosine kinase)
- PRPF8 (pre-mRNA processing factor 8)
- PRPH2 (peripherin 2)
- LRAT (lecithin retinol acyltransferase)
- POC1B (POC1 centriolar protein B)
- ARMS2 (age-related maculopathy susceptibility 2)
- GUCY2D (guanylate cyclase 2D, retinal)
- IMPG2 (interphotoreceptor matrix proteoglycan 2)
- UNC119 (unc-119 lipid binding chaperone)
- CNGA1 (cyclic nucleotide gated channel subunit alpha 1)
- FAM161A (FAM161 centrosomal protein A)
- SEMA4A (semaphorin 4A)
- TOPORS (TOP1 binding arginine/serine rich protein, E3 ubiquitin ligase)
- KCNV2 (potassium voltage-gated channel modifier subfamily V member 2)
- PDE6G (phosphodiesterase 6G)
- CA4 (carbonic anhydrase 4)
- SPATA7 (spermatogenesis associated 7)
- DRAM2 (DNA damage regulated autophagy modulator 2)
- PCARE (photoreceptor cilium actin regulator)
- KLHL7 (kelch like family member 7)
- GPR179 (G protein-coupled receptor 179)
- NMNAT1 (nicotinamide nucleotide adenylyltransferase 1)
- CFI (complement factor I)
- LRIT3 (leucine rich repeat, Ig-like and transmembrane domains 3)
- USH2A (usherin)
- LCA5 (lebercilin LCA5)
- CNNM4 (cyclin and CBS domain divalent metal cation transport mediator 4)
- RIMS1 (regulating synaptic membrane exocytosis 1)
- GUCA1B (guanylate cyclase activator 1B)
- CRB1 (crumbs cell polarity complex component 1)
- ADAM9 (ADAM metallopeptidase domain 9)
- KCNJ13 (potassium inwardly rectifying channel subfamily J member 13)
- RAB28 (RAB28, member RAS oncogene family)
- CFH (complement factor H)
- RPGR (retinitis pigmentosa GTPase regulator)
- NR2E3 (nuclear receptor subfamily 2 group E member 3)
- PRPF31 (pre-mRNA processing factor 31)
- GDF6 (growth differentiation factor 6)
- ZNF513 (zinc finger protein 513)
- PRCD (photoreceptor disc component)
- AIPL1 (AIP like 1 HSP90 co-chaperone)
- WDR19 (WD repeat domain 19)
- IMPDH1 (inosine monophosphate dehydrogenase 1)
- CX3CR1 (C-X3-C motif chemokine receptor 1)
- RHO (rhodopsin)
- USP45 (ubiquitin specific peptidase 45)
- CST3 (cystatin C)
- TTLL5 (tubulin tyrosine ligase like 5)
- FBLN5 (fibulin 5)
- HMCN1 (hemicentin 1)
- ABCA4 (ATP binding cassette subfamily A member 4)
- HTRA1 (HtrA serine peptidase 1)
- RP9 (RP9 pre-mRNA splicing factor)
- RP1 (RP1 axonemal microtubule associated)
- ZNF408 (zinc finger protein 408)
- RDH12 (retinol dehydrogenase 12)
- C3 (complement C3)
- BEST1 (bestrophin 1)
- IQCB1 (IQ motif containing B1)
- PDE6A (phosphodiesterase 6A)
- TULP1 (TUB like protein 1)
- RPE65 (retinoid isomerohydrolase RPE65)
- TRPM1 (transient receptor potential cation channel subfamily M member 1)
- RP2 (RP2 activator of ARL3 GTPase)
- CACNA1F (calcium voltage-gated channel subunit alpha1 F)
- RPGRIP1 (RPGR interacting protein 1)
- C2 (complement C2)
- CFB (complement factor B)
- C9 (complement C9)
- CRX (cone-rod homeobox)
- CEP290 (centrosomal protein 290)
- CNGB3 (cyclic nucleotide gated channel subunit beta 3)
- PRPF3 (pre-mRNA processing factor 3)
- CNGA3 (cyclic nucleotide gated channel subunit alpha 3)
- PITPNM3 (PITPNM family member 3)
- PDE6B (phosphodiesterase 6B)

Genes annotated directly: confidence 5, MedlinePlus (38):
TNFRSF10A, CFHR4, FILIP1L, CFHR3, CACNA2D4, RB1, CFHR5, CERKL, CFHR1, ASPM, KIF11, MT-TS2, RS1, NDP, FRK, AADAC, RGS9BP, RGS9, MYCN, RLBP1, CFAP410, APOE, FSCN2, LRP5, FZD4,
LIPC, CETP, CYP4V2, TSPAN12, TIMP3, F13B, COL8A1, MAP2, COL10A1, PDE6C, CFHR2, CTNNB1, CABP4
